protein insertion into mitochondrial outer membrane
Homo sapiens, Harmonizome dataset GO Biological Process Annotations 2023

The process comprising the insertion of proteins from outside the organelle into the mitochondrial outer membrane, mediated by large outer membrane translocase complexes. (Gene Ontology, GO_0045040)

Link: http://amigo.geneontology.org/amigo/term/GO_0045040
Set type: biological process
Association: gene-biological process associations from curated gene annotations
Measurement: association by literature curation

Genes (14):
- SAMM50 (SAMM50 sorting and assembly machinery component)
- TOMM40 (translocase of outer mitochondrial membrane 40)
- TOMM7 (translocase of outer mitochondrial membrane 7)
- MTCH1 (mitochondrial carrier 1)
- TOMM70 (translocase of outer mitochondrial membrane 70)
- MTX1 (metaxin 1)
- HSPA4 (heat shock protein family A (Hsp70) member 4)
- MTCH2 (mitochondrial carrier 2)
- HSP90AA1 (heat shock protein 90 alpha family class A member 1)
- TOMM5 (translocase of outer mitochondrial membrane 5)
- TOMM22 (translocase of outer mitochondrial membrane 22)
- PRICKLE4 (prickle planar cell polarity protein 4)
- MTX2 (metaxin 2)
- TOMM20 (translocase of outer mitochondrial membrane 20)
